# regulation of mitochondrial membrane permeability (GO:0046902)

Organism: Gallus gallus
Source: miEAA, GO Annotations indirect mature

microRNAs (1):
gga-miR-16-5p
